GO term: regulation of kinase activity
Species: Mus musculus
Database: Gene Ontology annotations
Description: Any process that modulates the frequency, rate or extent of kinase activity, the catalysis of the transfer of a phosphate group, usually from ATP, to a substrate molecule.
Identifier: GO:0043549
Parent terms: is a regulation of phosphorylation; is a regulation of transferase activity
Child terms with annotated genes: negative regulation of kinase activity (142); positive regulation of kinase activity (228); regulation of lipid kinase activity (5); regulation of protein kinase activity (363)
Aspect: biological process
Further genes annotated only to more specific terms: 385
Evidence codes: IDA direct assay; IMP mutant phenotype; ISO sequence orthology; ISS sequence or structural similarity

Genes annotated directly (9):
- Rps6kb1 (ribosomal protein S6 kinase B1): involved in, ISO
- Nek7 (NIMA (never in mitosis gene a)-related expressed kinase 7): involved in, ISO
- Slamf8 (SLAM family member 8): acts upstream of or within, IMP PMID:22593622
- Ldb2 (LIM domain binding 2): involved in, IDA PMID:19675209
- Ldb1 (LIM domain binding 1): involved in, IDA PMID:19675209
- Nlrc5 (NLR family, CARD domain containing 5): involved in, ISO
- Large1 (LARGE xylosyl- and glucuronyltransferase 1): acts upstream of or within, IDA PMID:23222475; IMP PMID:23222475
- Emp2 (epithelial membrane protein 2): involved in, ISS; ISO
- Mcph1 (microcephaly, primary autosomal recessive 1): acts upstream of or within, IMP PMID:21737879
